pancreatic
Homo sapiens, Harmonizome dataset Phosphosite Textmining Biological Term Annotations

Set type: biological term
Association: protein-biological term associations by occurrence of biological term in abstracts of publications describing phosphosite on protein
Measurement: association by text-mining

Genes (115):
- ADCY8 (adenylate cyclase 8)
- AKT1 (AKT serine/threonine kinase 1)
- ANXA2 (annexin A2)
- ARFIP1 (ARF interacting protein 1)
- ARHGDIA (Rho GDP dissociation inhibitor alpha)
- ATF1 (activating transcription factor 1)
- ATF2 (activating transcription factor 2)
- ATM (ATM serine/threonine kinase)
- BAD (BCL2 associated agonist of cell death)
- BCAR1 (BCAR1 scaffold protein, Cas family member)
- BRAF (B-Raf proto-oncogene, serine/threonine kinase)
- BRSK2 (BR serine/threonine kinase 2)
- CACNA1C (calcium voltage-gated channel subunit alpha1 C)
- CAMK2A (calcium/calmodulin dependent protein kinase II alpha)
- CARHSP1 (calcium regulated heat stable protein 1)
- CAV1 (caveolin 1)
- CCKAR (cholecystokinin A receptor)
- CCKBR (cholecystokinin B receptor)
- CDCP1 (CUB domain containing protein 1)
- CDK1 (cyclin dependent kinase 1)
- CDK16 (cyclin dependent kinase 16)
- CHEK1 (checkpoint kinase 1)
- CHEK2 (checkpoint kinase 2)
- CREB1 (cAMP responsive element binding protein 1)
- CREBBP (CREB binding lysine acetyltransferase)
- CRK (CRK proto-oncogene, adaptor protein)
- CRTC2 (CREB regulated transcription coactivator 2)
- DMBT1 (deleted in malignant brain tumors 1)
- DNM2 (dynamin 2)
- EEF1A1 (eukaryotic translation elongation factor 1 alpha 1)
- EIF2AK3 (eukaryotic translation initiation factor 2 alpha kinase 3)
- EIF2S1 (eukaryotic translation initiation factor 2 subunit alpha)
- ELK1 (ETS transcription factor ELK1)
- ENO1 (enolase 1)
- EP300 (EP300 lysine acetyltransferase)
- ERN1 (endoplasmic reticulum to nucleus signaling 1)
- ETS1 (ETS proto-oncogene 1, transcription factor)
- ETS2 (ETS proto-oncogene 2, transcription factor)
- FOXO1 (forkhead box O1)
- GAB1 (GRB2 associated binding protein 1)
- GAD2 (glutamate decarboxylase 2)
- GJA1 (gap junction protein alpha 1)
- GSK3A (glycogen synthase kinase 3 alpha)
- GSK3B (glycogen synthase kinase 3 beta)
- H2AX (H2A.X variant histone)
- H3C1 (H3 clustered histone 1)
- IFNAR1 (interferon alpha and beta receptor subunit 1)
- IRS1 (insulin receptor substrate 1)
- IRS2 (insulin receptor substrate 2)
- JUN (Jun proto-oncogene, AP-1 transcription factor subunit)
- KAT7 (lysine acetyltransferase 7)
- KCNA4 (potassium voltage-gated channel subfamily A member 4)
- KCNJ11 (potassium inwardly rectifying channel subfamily J member 11)
- KCNN1 (potassium calcium-activated channel subfamily N member 1)
- KDR (kinase insert domain receptor)
- KLC1 (kinesin light chain 1)
- KRT18 (keratin 18)
- KRT8 (keratin 8)
- KSR2 (kinase suppressor of ras 2)
- L1CAM (L1 cell adhesion molecule)
- LEPR (leptin receptor)
- MAP2K1 (mitogen-activated protein kinase kinase 1)
- MAP2K4 (mitogen-activated protein kinase kinase 4)
- MAP3K5 (mitogen-activated protein kinase kinase kinase 5)
- MAPK1 (mitogen-activated protein kinase 1)
- MAPK14 (mitogen-activated protein kinase 14)
- MAPK3 (mitogen-activated protein kinase 3)
- MAPK8 (mitogen-activated protein kinase 8)
- MAPRE2 (microtubule associated protein RP/EB family member 2)
- MEN1 (menin 1)
- MTOR (mechanistic target of rapamycin kinase)
- MUC1 (mucin 1, cell surface associated)
- MYC (MYC proto-oncogene, bHLH transcription factor)
- NBN (nibrin)
- NDRG1 (N-myc downstream regulated 1)
- NFATC2 (nuclear factor of activated T cells 2)
- NFE2L2 (NFE2 like bZIP transcription factor 2)
- NOS1 (nitric oxide synthase 1)
- NPHS1 (NPHS1 adhesion molecule, nephrin)
- ORC2 (origin recognition complex subunit 2)
- PDX1 (pancreatic and duodenal homeobox 1)
- PLA2G6 (phospholipase A2 group VI)
- PLD2 (phospholipase D2)
- PPP1R14A (protein phosphatase 1 regulatory inhibitor subunit 14A)
- PRKAA1 (protein kinase AMP-activated catalytic subunit alpha 1)
- PRKCB (protein kinase C beta)
- PRKCD (protein kinase C delta)
- PRKD1 (protein kinase D1)
- PRKDC (protein kinase, DNA-activated, catalytic subunit)
- PRSS1 (serine protease 1)
- PTK2 (protein tyrosine kinase 2)
- PTK2B (protein tyrosine kinase 2 beta)
- PTPN11 (protein tyrosine phosphatase non-receptor type 11)
- PXN (paxillin)
- RAF1 (Raf-1 proto-oncogene, serine/threonine kinase)
- RPH3A (rabphilin 3A)
- RPS6 (ribosomal protein S6)
- RPS6KA1 (ribosomal protein S6 kinase A1)
- RPS6KB1 (ribosomal protein S6 kinase B1)
- RYR2 (ryanodine receptor 2)
- SIK1 (salt inducible kinase 1)
- SIK2 (salt inducible kinase 2)
- SLC2A2 (solute carrier family 2 member 2)
- SLC4A4 (solute carrier family 4 member 4)
- SMAD2 (SMAD family member 2)
- SNTB2 (syntrophin beta 2)
- SPTLC1 (serine palmitoyltransferase long chain base subunit 1)
- SRC (SRC proto-oncogene, non-receptor tyrosine kinase)
- STAT3 (signal transducer and activator of transcription 3)
- STAT5A (signal transducer and activator of transcription 5A)
- STK11 (serine/threonine kinase 11)
- TP53 (tumor protein p53)
- TPD52 (tumor protein D52)
- VAV1 (vav guanine nucleotide exchange factor 1)
- WEE1 (WEE1 G2 checkpoint kinase)
